establishment of epithelial cell polarity
Danio rerio, ZFIN single-gene phenotypes, by affected structure or process

The specification and formation of anisotropic intracellular organization of an epithelial cell.

Identifier: GO:0090162
Parent terms: is a establishment of cell polarity
Child terms with annotated genes: establishment of epithelial cell apical/basal polarity (3)
Aspect: biological process

Genes whose perturbation gives this phenotype (1):
- aplnrb (apelin receptor b): (disrupted) aplnrb<mu270/+> ZDB-PUB-160602-7

Further genes annotated to more specific terms (3):
- lama1 (laminin subunit alpha 1)
- cdh2 (cadherin 2, type 1, N-cadherin (neuronal))
- dnaaf11 (dynein axonemal assembly factor 11)
